TIGD4 (tigger transposable element derived 4)
Homo sapiens, ChEA3 tissue library, retina

Content: genes co-expressed with the factor in samples of this tissue

Co-expressed genes (300):
FAM169A, SFMBT2, SYDE2, IMPG1, AIPL1, CAMSAP1, GUCY2F, GUCA1B, ANO2, SLC4A7, EXOC6, TTC39C, FABP12, ELOVL4, RIMS2, SV2B, KCNV2, ZNF782, DISC1, VWA8, DNAAF11, CATSPERT, PDE6A, TLCD5, GNB1,
LNP1, ULK4, STPG2, CNGA1, LRRC39, PRPH2, RBP3, USH2A, THSD7B, YPEL2, SAG, PCDH15, ARL13B, FSCN2, THSD1, CNKSR2, PDE6B, HECTD1, NKAPL, FSBP, ZDHHC2, TMEM237, SLC4A10, RASSF2, CACNA1F,
DNAH7, ROM1, LRRC37A15P, GUCY2D, GPR160, RAD54B, AGTPBP1, FMN1, DGKE, GUCA1A, ZPBP, SERINC4, BBS7, SERPINI1, BBS9, SLC25A25, ABCA4, GLUL, DDB1, SCAPER, SPTBN5, ITPR2, OR5P3, AL356053.1, RNF170,
DDC, RS1, RGS9, KRT8P46, PHLPP2, FAIM, CFAP47, MAP3K1, HOOK1, LIFR, ZNF544, RP5-1136G13.1, AQP4, WDR47, LHFPL3, ABCD2, TMEM215, PLA2G12B, UNC119, RALGAPA1, FBXL17, RP4-791K14.2, PLCH2, DPY19L1P1, TMEM232,
GABRG1, CA2, TULP4, IFT70A, NKIRAS1, VPS37A, MCUR1, TMEM196, AC007389.1, CEP112, DMD, EGF, RP11-582E3.4, BBS12, PARGP1, RHO, WDR20, RP3-400B16.2, MYNN, KLHL8, CCDC7, SETD3, DNAI7, ELSPBP1, TMED4,
NRL, MTMR7, SERF1A, CEACAM16, CPEB3, ACSL6, CNNM4, CCDC146, KCNJ14, TJP2, CACNB2, CARTPT, CLUL1, SYNPR, PDE8A, CEP192, WDR7, KLHL34, ZNF564, TRDN, KRT18P33, CCSER1, JAK2, TRPC1, ABHD17B,
PIWIL4, TRAJ45, CDKL4, SOWAHA, ENO1P4, ZNF91, GNAT1, CPLX4, NXNL1, CLCN4, GRK7, PRELID2, CCSAP, KCNA5, PPP3R1, RP11-667F9.1, SIPA1L2, PANK4, GLMN, LPGAT1, FAM171B, LMTK2, TRAJ44, DLG4, ANKRD12,
GNGT1, CPE, ALDOC, SLC12A5, CRY2, GRK1, SYP, ADD1, WI2-1896O14.1, RABGEF1, KRT222, TRAJ33, GAD1, SPHKAP, LRIT1, OMA1, HIPK3, C2orf42, R3HCC1, TULP1, SLC6A6, AL513412.1, RP11-206L10.8, MTA2, SUSD3,
OXR1, ATP8A2, FAM149A, FRMPD2, LYST, FRMPD1, TF, PAIP2B, PGGT1BP1, TRAJ39, AKR1E2, USH1C, OR3A2, C3orf18, GABRA1, ACBD5, SAMD15, RRH, RIMS1, TRAJ43, BHLHE23, TRAJ46, WIF1, GNAT2, PCP2,
LGALSL, RP5-1187M17.10, SERF1B, SLC24A1, SAMD7, RP11-403I13.4, RP1L1, MOAP1, KCNH5, CABP4, SLC34A1, PPP2R2B, CDKL2, RGS9BP, RP11-382M14.1, UFSP2, GPR37, ATP6V1A, GPR137B, SIK2, SLC16A14P1, RPGRIP1, HS6ST1, MEF2C, SCG2,
CCDC87, LRIT2, PNRC1, C1orf141, RP1, PPP3CC, TRAJ38, KIAA0513, SLC1A2, GSKIP, TRAJ24, GDF10, GRTP1, CADM2, DENND4A, ACSL3, UBL3, CRX, SH3TC2, PEX14, ARSG, TRAJ19, MINAR1, PRKAA2, PLA2G4C,
RP11-849F2.7, CACNA2D4, EML6, DNAJC5, ZC3H6, FUNDC2P3, LRRIQ1, LRRC8B, GPATCH11, GRK4, TRAJ26, ARHGAP12, KIAA1614, RLBP1, DRD1, ADAMTS3, TDH, EFR3A, MRPL35, ABCG1, DUSP10, CFAP46, SNX29, SSX2IP, ZBTB46
